# Large Nose

Organism: Homo sapiens
Source: Harmonizome dataset DisGeNET Gene-Phenotype Associations
Set type: phenotype
Association: gene-phenotype associations curated from genetic association studies
Measurement: genetic association by data aggregation from genome-wide association and other genetic association studies

Genes (68):
- ACER3 (alkaline ceramidase 3)
- ACTB (actin beta)
- ACTG1 (actin gamma 1)
- AP1S2 (adaptor related protein complex 1 subunit sigma 2)
- AP4S1 (adaptor related protein complex 4 subunit sigma 1)
- APC2 (APC regulator of Wnt signaling pathway 2)
- ASPH (aspartate beta-hydroxylase)
- ATR (ATR checkpoint kinase)
- BCL11B (BCL11 transcription factor B)
- BLM (BLM RecQ like helicase)
- BPTF (bromodomain PHD finger transcription factor)
- CENPE (centromere protein E)
- CEP120 (centrosomal protein 120)
- CHD3 (chromodomain helicase DNA binding protein 3)
- COG5 (component of oligomeric golgi complex 5)
- CTSK (cathepsin K)
- CUL4B (cullin 4B)
- DCAF17 (DDB1 and CUL4 associated factor 17)
- DENND5A (DENN domain containing 5A)
- DYNC1I2 (dynein cytoplasmic 1 intermediate chain 2)
- EIF4A3 (eukaryotic translation initiation factor 4A3)
- EMG1 (EMG1 N1-specific pseudouridine methyltransferase)
- EP300 (EP300 lysine acetyltransferase)
- ERCC8 (ERCC excision repair 8, CSA ubiquitin ligase complex subunit)
- EXTL3 (exostosin like glycosyltransferase 3)
- FBXL3 (F-box and leucine rich repeat protein 3)
- FGF3 (fibroblast growth factor 3)
- FHL1 (four and a half LIM domains 1)
- GPC4 (glypican 4)
- INTU (inturned planar cell polarity protein)
- ITGA3 (integrin subunit alpha 3)
- KAT6B (lysine acetyltransferase 6B)
- LIG4 (DNA ligase 4)
- LMBR1 (limb development membrane protein 1)
- MAN1B1 (mannosidase alpha class 1B member 1)
- MBD5 (methyl-CpG binding domain protein 5)
- MED12 (mediator complex subunit 12)
- MED13L (mediator complex subunit 13L)
- MORC2 (MORC family CW-type zinc finger 2)
- NBN (nibrin)
- NHS (NHS actin remodeling regulator)
- NIN (ninein)
- NONO (non-POU domain containing octamer binding)
- NSUN2 (NOP2/Sun RNA methyltransferase 2)
- PACS1 (phosphofurin acidic cluster sorting protein 1)
- PCNT (pericentrin)
- PEX19 (peroxisomal biogenesis factor 19)
- PEX3 (peroxisomal biogenesis factor 3)
- PLAGL1 (PLAG1 like zinc finger 1)
- PMM2 (phosphomannomutase 2)
- POC1A (POC1 centriolar protein A)
- PSMB8 (proteasome 20S subunit beta 8)
- QRICH1 (glutamine rich 1)
- RBBP8 (RB binding protein 8, endonuclease)
- RLIM (ring finger protein, LIM domain interacting)
- RUSC2 (RUN and SH3 domain containing 2)
- SPART (spartin)
- SRCAP (Snf2 related CREBBP activator protein)
- STAG2 (STAG2 cohesin complex component)
- STIM1 (stromal interaction molecule 1)
- TAB2 (TGF-beta activated kinase 1 (MAP3K7) binding protein 2)
- TAF6 (TATA-box binding protein associated factor 6)
- TBC1D24 (TBC1 domain family member 24)
- TTI2 (TELO2 interacting protein 2)
- UNC80 (unc-80 subunit of NALCN channel complex)
- USP9X (ubiquitin specific peptidase 9 X-linked)
- VPS13B (vacuolar protein sorting 13 homolog B)
- WDR73 (WD repeat domain 73)

Link: https://www.disgenet.org/browser/0/1/0/C0426415
